# MP_PANCREATIC_ACINAR_CELL_ATROPHY

Organism: Mus musculus
Source: MSigDB 2026.2.Mm, Mammalian Phenotype Ontology

acquired diminution of the pancreatic acinar cells associated with wasting as from death and reabsorption of cells, diminished cellular proliferation, decreased cellular volume, pressure, ischemia, malnutrition, reduced function or malfunction, or hormonal changes

Members (5):
- Agtr2 (angiotensin II receptor, type 2)
- Cftr (CF transmembrane conductance regulator)
- Ift88 (intraflagellar transport 88)
- Cel (carboxyl ester lipase)
- Slc39a5 (solute carrier family 39 (metal ion transporter), member 5)

Exact source: MP:0009150
